Organism: Homo sapiens
Source: Harmonizome dataset InterPro Predicted Protein Domain Annotations
Set type: protein domain
Association: protein-protein domain associations by sequence similarity to domain signatures
Measurement: association by computational motif search

Genes (121):
ABL1, ABL2, ALK, ANKK1, ARAF, AXL, BLK, BMX, BRAF, BTK, CSF1R, CSK, DDR1, DDR2, EGFR, EPHA1, EPHA10, EPHA2, EPHA3, EPHA4, EPHA5, EPHA6, EPHA7, EPHA8, EPHB1,
EPHB2, EPHB3, EPHB4, EPHB6, ERBB2, ERBB3, ERBB4, FER, FES, FGFR1, FGFR2, FGFR3, FGFR4, FGR, FLT1, FLT3, FLT4, FPGT-TNNI3K, FRK, FYN, GUCY2C, GUCY2D, GUCY2F, HCK, IGF1R,
ILK, INSR, INSRR, ITK, JAK1, JAK2, JAK3, KDR, KIT, KSR1, KSR2, LCK, LIMK1, LIMK2, LMTK1, LMTK2, LMTK3, LTK, LYN, MAP3K10, MAP3K11, MAP3K12, MAP3K13, MAP3K20, MAP3K21,
MAP3K7, MAP3K9, MATK, MERTK, MET, MLKL, MST1R, MUSK, NEK6, NEK7, NPR1, NPR2, NTRK1, NTRK2, NTRK3, PDGFRA, PDGFRB, POMK, PTK2, PTK2B, PTK6, PTK7, RAF1, RET, RIPK1,
ROR1, ROR2, ROS1, RYK, SRC, SRMS, STYK1, SYK, TEC, TEK, TESK1, TESK2, TEX14, TIE1, TNK1, TNK2, TXK, TYK2, TYRO3, YES1, ZAP70

Gene list: Serine-threonine/tyrosine-protein kinase catalytic domain
Link: https://www.ebi.ac.uk/interpro/entry/IPR001245
